Relations of Homo sapiens XKRY in curated interaction databases, through Pathway Commons

XKRY interacts with CSNK2A1 (BioGRID) [PMID 9647734].